# TBX21 (T-box transcription factor 21)

Organism: Homo sapiens
Source: ChEA3 tissue library, colon
Content: genes co-expressed with the factor in samples of this tissue

Co-expressed genes (300):
FCRL6, FGFBP2, GZMM, MLC1, MATK, S1PR5, GZMH, TRGC1, TRGC2, CX3CR1, RP11-1094M14.8, TRBV7-9, CD8A, TBC1D10C, KLRK1, LCK, LIM2, C11orf21, KLRF1, EOMES, SH2D1B, TSPAN32, MYO1G, CTSW, TRDC,
FAM78A, CORO1A, TRBC1, ITGAL, ZNF683, TRBV4-1, S1PR4, IL2RB, TRBC2, TRBV21-1, SASH3, KIR2DL3, RASAL3, GNLY, LAT, ARHGAP45, RASGRP2, SEPTIN1, TRAC, ARMH1, RAB37, TRAV12-1, CD3D, ARHGAP30, GPSM3,
CD6, CD8B, TRAF3IP3, ARHGEF1, RNF166, ITGB7, SAP25, DEF6, FGD3, PSTPIP1, TRAV5, GATA1, EVL, CD37, BIN2, TRGV10, NCF1B, DOK2, CTD-2545M3.6, TRAV14DV4, KCNAB2, LIMD2, TRAV8-4, TRBV7-3, P2RY8,
GIMAP1-GIMAP5, NCF1C, TRAV21, FMNL1, PVRIG, FGR, KIR3DL2, LTB, WAS, PPM1M, PTCRA, APBB1IP, PIK3CD, PLCB2, STK10, ACAP1, TRBV6-6, RGS19, FCMR, FUT7, TCF7, IGHD, OSCAR, ADAM8, HBQ1,
GIMAP7, PTPRCAP, AGER, PTPN6, CD7, MYL4, BCL11B, ARHGDIB, ZAP70, GRAP2, CRIP3, RGS14, ARHGAP4, TRAV24, ITGB2, SIPA1, C16orf54, ARHGAP9, CSK, PHOSPHO1, CDC42SE1, PYHIN1, CYTH4, C19orf84, TRBV10-3,
KLRC4-KLRK1, LSP1, ANKRD13D, SSTR3, RIN3, TRAT1, VAV1, TRAV6, HLA-B, MYO1F, TRAV12-2, FBXO7, TRAV8-1, HEATR9, NFE2, R3HDM4, RAC2, PCP2, GP9, PRSS57, ARRB2, CCM2, TMC8, CD3E, SELL,
CERKL, HLA-C, GIMAP4, SELPLG, TTC24, CCR7, CD40LG, RIPOR2, C19orf38, KLF1, TRBV6-1, AKNA, CLEC2D, NKG7, HVCN1, CXorf65, ITGAM, ICAM3, TRGV9, SEMA4D, DGKZ, CD48, ZNF671, NCF1, MAL,
RP4-742C19.12, OLIG1, ANXA2R, DPEP2, NRGN, CD79B, ARHGAP25, GYPC, TRBV12-4, FKBP8, VSIR, FCER2, CLEC12A, ABHD17A, GPR25, HCLS1, PRKCB, GZMB, LRCH4, HLA-A, TRAV41, PARVG, NLRC3, CFP, CD247,
SUSD3, GTSF1L, CDKN2D, TRBV24-1, HLA-E, IL18RAP, AGAP2, SPI1, GPR171, UCP2, ABTB1, PRAM1, KRT1, GATA3, NFAM1, RUNX3, KIR2DL1, CD53, ARAP1, SH2D2A, CD2, SAMD3, FCGR3A, FCN1, TREML1,
HK3, TRBV7-7, MOB3A, IRF5, ACRBP, CARD11, FRAT1, HBM, GMFG, ADGRE5, RP11-75L1.2, LRRC25, PPBP, SLC25A37, LILRA2, SH2D3C, TRBV7-4, OR2W3, GRK6, GAB3, PIK3R5, HMGB3P32, CARMIL2, HEMGN, TRBV18,
RP11-330H6.5, LYL1, IKZF1, CORO7, AHSP, SYTL1, ZNF467, MYOM2, ITGA2B, YPEL3, TESPA1, ADGRG5, LST1, HCK, LY6G6F, CD244, GLT1D1, ATG16L2, LEF1, NCF2, PRF1, MSX2P1, TMEM71, NLRP1, RP4-669L17.8,
FYB1, RASGRP4, FOLR3, NCR3, SLAMF6, KLRB1, TRAV10, ALOX5, LAT2, LCP1, JAK3, ABCA7, TRBV19, TREML2, DENND4B, SLC46A2, GPR18, FES, CCND3, IFIT1B, LILRA6, CLEC12B, LPAR2, SIGLEC5, IPCEF1
